microRNA set: UHRF2
Species: Homo sapiens
Database: miEAA, NPInter precursor

microRNAs (2):
hsa-mir-222 hsa-mir-206
